Gene list: Alveolar_bone
Species: Homo sapiens
Database: Enrichr library Jensen TISSUES
Set type: genes or proteins expressed in a tissue or cell type
Resource: http://tissues.jensenlab.org/

Genes (70):
ACP5 ADAM28 AMBN AMELX AMELY BARX1 BGLAP BGN BMP2 BMP4 BMP7 CEMP1 CSF1 CTNNB1 CTSK DLX2 DLX3 DSPP ENAM FAM20A FAM20C FGF10 FGF3 FGF4 FMOD
HACD1 HEBP1 IBSP IL1A IL1B IL6 KLK4 KRT14 LAMC3 LEF1 LHX6 LHX8 MMP2 MMP20 MMP8 MMP9 MSX1 MSX2 MUL1 NOTCH1 ODAPH OSR2 PAX9 PITX2 POSTN
PTH PTHLH RUNX2 SATB2 SDC1 SHH SOSTDC1 SOX2 SP7 SPARC SPP1 TGFB1 TMEM54 TNC TNF TNFRSF11A TNFRSF11B TNFSF11 TUFT1 ZNF22
